Organism: Homo sapiens
Source: Harmonizome dataset GeneRIF Biological Term Annotations
Set type: biological term
Association: gene-biological term associations from literature-supported statements describing functions of genes
Measurement: association by literature curation

Genes (227):
FMR1, CHI3L1, RHOB, TIMP1, TIAM1, NOP56, APLP2, PPP2R2A, SEMA3F, FMO3, HABP4, MIR182, ALYREF, IL2, NR0B2, NFYA, ACVRL1, ELK1, DDX6, MAPK1, RBBP8, RUVBL2, SLC38A2, DDX39A, TOX,
FOXO1, CAV1, BMP2, TRPV1, CENPB, DDX5, EGFR, FSHB, APLP1, DDX3X, CTNNB1, EIF4A3, SOCS5, WNT4, FOXM1, CYP1A2, HDAC1, SOD1, FOXD4, DBF4, STUB1, CCNK, MICB, MDM2, HOXA11,
FOXO3, MTOR, TRUB1, PCYT2, ARID1A, MAPK8IP1, RTEL1, DPP4, DDX1, RALA, TAF1, FZR1, TBX2, GH1, PPARA, TNF, IFNG, SMARCA4, MIR194-1, PRNP, GLS, SRPX2, RPL13A, CUL2, CD1D,
ID3, RN7SL3, CCNB1, MIR96, TGFBR2, MYCN, CDK1, GAR1, AGER, MAPK14, PGR, LEP, SOX9, FOXQ1, KLF6, AURKB, NOX4, SERPINA1, CEBPB, PAX9, ESR1, TBX1, HMGB2, SLC12A4, STAR,
PAX3, DDB1, FOXO4, TRIM16, CYP2A6, APP, CREBBP, AKT2, DDX54, RGS16, LINC01963, DDX3Y, CAND1, RPS7, PAX6, TGFB1, SMN1, ID1, COL10A1, BTRC, SRY, CKS1B, VCP, AURKC, NFYC,
AR, UBE4B, PLK1, NSD2, UBTF, FBH1, TERC, UBE2D3, BRD2, FGFR2, TP53, NEWENTRY, IL10, MIR34A, MMP3, TBP, DEFA1, HBB, NCOA2, HBG1, CDX2, CD8A, RUNX2, YY1, TCF4,
CCNG1, SKP2, PROP1, MYC, TWIST1, TNIP1, FBL, TRIM28, GTF2B, TLR4, PAX2, DDX42, MAPK8, CDC20, SNU13, RUVBL1, CCNA2, ZNF274, CD4, SOX2, AURKA, NOP58, ACOT13, HMGB1, BMI1,
CCL25, SOX4, CHEK2, SRPK1, PCTP, PAX8, RGS4, SP1, DIO2, SGK1, LIM2, PLK3, CCND1, BCL11A, NFKB1, HGF, LDHA, FOXE1, SRF, FOXP1, SERBP1, RFX3, GJB2, PTBP2, EDC3,
MED1, TFAM, MPL, IL2RA, ASPSCR1, SLC2A4, B2M, CXCL8, DCP1A, CKAP2, FAS, GNMT, RFX1, RYBP, NFYB, PRMT1, NR3C1, THBS1, POU5F1, PPP1R16B, FOXF1, CIITA, MAS1, MAP1A, APBA2,
FOXP3, PPARG

Gene list: box
